# Abnormal Tail Movements (MP:0001391)

Organism: Mus musculus
Source: Enrichr library KOMP2 Mouse Phenotypes 2022
Set type: genes associated with a phenotype
Resource: https://www.mousephenotype.org/

Genes (38):
Phex Flot2 Cgas Mro B4galnt3 Cadm1 Psat1 Kmt5b Sfrp2 Mib2 Sox13 Nr1h4 Arcn1 Snf8 Gar1 Cpap Ncor2 Xylb Bin1 Srsf4 Pik3c3 Vangl2 Snip1 Marchf9 Fkbp10
Vnn1 Tmem94 Yipf1 Sec16b Gpt2 Rbfox3 Orc4 Tnfaip1 Ppp3ca Ttll1 Mier1 Sfrp5 Herc3
